Transcription factor: RREB1 (ras responsive element binding protein 1)
Species: Homo sapiens
Database: ChEA3 tissue library, other lower GI
Content: genes co-expressed with the factor in samples of this tissue

Co-expressed genes (300):
TCF20, KIF3B, HERC2, CTNND1, CARMIL1, CNOT1, DSP, NSD2, FARP2, SORT1, TJP2, KDM3B, FLNB, ZZEF1, BLTP2, MYORG, ARHGAP35, MACROH2A1, KIF13B, TRRAP, CTNNA1, KIAA1671, PPARA, PRR14L, CTNNB1,
ARFGEF2, NR2C2, ARHGEF11, HECTD4, SPTBN1, LRBA, ADAR, DYNC1H1, TMBIM6, ECPAS, CASK, PDE4DIP, EP300, ALDH18A1, CRYBG1, NHSL1, UNC13B, NBR1, USP24, CLCN3, ATP8B1, PTK2, KHNYN, FOXO3, MAPK1,
RAB11FIP1, ZFYVE26, NPTN, PTPRJ, MTMR4, TEP1, DOCK9, INO80, TTC39B, UBE3C, UGT8, SPG11, KDM3A, COPA, SLMAP, SETD2, PSEN1, AFDN, SPEN, ZNF609, CRKL, AVL9, DUSP16, ATP1A1, ERAP1,
PRR5L, TMEM164, SETD3, RAPGEF2, GPBP1L1, PDLIM5, ATP9A, UBR2, HTT, SPTAN1, PPIP5K1, SLC35D1, HEPH, DIDO1, MICAL3, DMD, CMTM4, ERLIN2, OCLN, PTPRF, CILK1, CRACD, SGPL1, KIF13A, PTPN3,
NSD1, TRAPPC10, RAF1, LMTK2, PCNX1, FAT1, KDM4C, NUP98, PARP4, BIVM-ERCC5, DOP1B, ETV6, TBC1D1, SP1, EPPK1, IGSF3, JOSD1, FZD5, ASXL1, HIPK1, ATRN, LRPPRC, SDHDP2, GALNT8, NCOA2,
TRIO, ATP10B, SIPA1L1, PTPRK, NR5A2, KIAA0232, GCNT1, ITPR3, RIPK1, SULT1B1, DIP2B, ENTPD7, EPB41, PLD1, KIF1B, NBAS, LPP, EEF1A1, CORO2A, MTMR3, MAPK14, ARID1B, NCOR1, PLEKHH1, ARID1A,
PRPF8, SOX6, C2orf72, ESYT2, CAMK2D, GNS, NCOA1, ALS2, PDE3A, DENND11, ISX, POLE, ANO6, PIK3C2B, DENND5B, PPP4R1, ATP11B, MTUS1, KLF13, NEO1, ARHGEF9, DENND4C, LRIG1, CLTC, TMEM131,
LARP4B, SYK, NEDD4L, DSG2, SYNPO2, CPS1, PCSK5, ARHGAP26, GALNT1, PHKB, MPP7, IGF2R, SEC24A, AGFG1, CCDC93, MKRN1, LAMA3, AHNAK, EPG5, RAPGEF5, MTOR, LNX2, ACOX1, PIK3CB, EML4,
MGAT4A, TNS3, F11R, CHD2, LPGAT1, HNF4A, TRIM2, POFUT1, NET1, DOP1A, UBR4, RNF213, SH3BGRL2, NR1H4, SUSD1, LRATD1, ERBB3, SNRNP200, VPS13A, RPS6KA3, NCOA4, ARFGEF1, RMND5A, PFKFB2, ZNF106,
DNAH1, EEIG2, ZBTB40, TRIP12, OSBP2, GSR, PATJ, BMP2K, KLF3, SELENOI, HEATR5B, ANKS4B, ITGA9, CPT1A, STX3, RBM33, FRK, ADGRG7, PCSK1, PANK3, ITPRID2, SLCO2B1, CDS2, TSC22D1, RFFL,
MAGI3, ADIPOR2, GCG, BIRC6, FCGBP, BCOR, CAB39, XDH, GCN1, DOCK5, PPP1R12B, FRYL, ZNF407, F2RL1, PRKG2, FAM135A, LRRC19, MED14, AFG3L2, NDUFS1, MYO7A, CEP350, EPCAM, TSPAN13, POF1B,
ARPIN, CDCA4P4, SLC12A2, NNT, DNAJC13, KMT2D, RABGAP1L, NFATC2, MYO5B, GATA6, CHD7, OBSCN, AGO1, PPP1R15B, PLAGL2, HERC1, OAT, ABHD2, FBXO34, JAK1, SNX30, CERK, LY75-CD302, SEL1L3, PLEKHB2
